GO term: NEDD8 transferase activity
Species: Homo sapiens
Database: Gene Ontology annotations
Description: Catalysis of the transfer of NEDD8 from one protein to another via the reaction X-NEDD8 + Y = Y-NEDD8 + X, where both X-NEDD8 and Y-NEDD8 are covalent linkages.
Identifier: GO:0019788
Parent terms: is a ubiquitin-like protein transferase activity
Child terms with annotated genes: NEDD8 conjugating enzyme activity (2); NEDD8 ligase activity (3)
Aspect: molecular function
Evidence codes: IBA biological aspect of ancestor; IDA direct assay; IEA electronic annotation; TAS traceable author statement

Genes annotated directly (6):
- DCUN1D5 (defective in cullin neddylation 1 domain containing 5): enables, IDA PMID:23201271; IBA
- RBX1 (ring-box 1): enables, TAS
- RNF7 (ring finger protein 7): enables, TAS
- UBA3 (ubiquitin like modifier activating enzyme 3): enables, TAS
- UBE2F (ubiquitin conjugating enzyme E2 F (putative)): enables, TAS; IBA; IEA
- UBE2M (ubiquitin conjugating enzyme E2 M): enables, IDA PMID:19250909; TAS; IBA

Genes annotated directly: enables, IBA (4):
DCUN1D1, DCUN1D2, DCUN1D3, DCUN1D4

Further genes annotated to more specific terms (1):
MDM2
